GO term: nuclear inner membrane
Species: Candidozyma auris
Database: Gene Ontology annotations
Description: The inner, i.e. lumen-facing, lipid bilayer of the nuclear envelope.
Identifier: GO:0005637
Synonyms: inner nuclear membrane; nucleus inner membrane
Parent terms: is a organelle inner membrane; is a nuclear membrane
Aspect: cellular component
Evidence codes: IEA electronic annotation

Genes annotated directly (1):
- B9J08_002137: located in, IEA
